negative regulation of transmission of nerve impulse
Rattus norvegicus, Gene Ontology annotations

Any process that stops, prevents, or reduces the frequency, rate or extent of transmission of a nerve impulse, the sequential electrochemical polarization and depolarization that travels across the membrane of a neuron in response to stimulation.

Identifier: GO:0051970
Synonyms: down regulation of transmission of nerve impulse; down-regulation of transmission of nerve impulse; downregulation of transmission of nerve impulse; negative regulation of conduction of nerve impulse
Parent terms: is a negative regulation of cell communication; is a negative regulation of nervous system process; is a regulation of transmission of nerve impulse
Regulates: negatively regulates transmission of nerve impulse
Child terms with annotated genes: negative regulation of neuronal action potential (4)
Aspect: biological process
Evidence codes: IDA direct assay; IMP mutant phenotype; ISO sequence orthology; ISS sequence or structural similarity

Genes annotated directly (6):
- Avp (arginine vasopressin): involved in, IMP PMID:16304841
- Avpr1a (arginine vasopressin receptor 1A): involved in, IMP PMID:16304841
- Glra1 (glycine receptor, alpha 1): involved in, ISO; ISS PMID:2155780
- Grp (gastrin releasing peptide): involved in, IDA PMID:33059246
- Hcrt (hypocretin neuropeptide precursor): involved in, IDA PMID:15746258
- Mtnr1b (melatonin receptor 1B): involved in, IMP PMID:15082174

Further genes annotated to more specific terms (4):
Cntnap2, Kcnc4, Npy2r, Pyy
